Organism: Homo sapiens
Source: Gene Ontology annotations
Aspect: biological process
Evidence codes: IEA electronic annotation; ISS sequence or structural similarity

Genes annotated directly (1):
- OSR1 (odd-skipped related transcription factor 1): involved in, ISS; IEA

Further genes annotated to more specific terms (3):
- ACTA2 (actin alpha 2, smooth muscle)
- NOTCH1 (notch receptor 1)
- PDGFB (platelet derived growth factor subunit B)

GO term: mesangial cell development
The process whose specific outcome is the progression of a mesangial cell in the kidney over time, from its formation to the mature structure.
Identifier: GO:0072143
Parent terms: is a cell development; part of mesangial cell differentiation
Child terms with annotated genes: glomerular mesangial cell development (3)
